TISSUES, CELL TYPES AND ENZYME SOURCES (part 5 of 6)
Homo sapiens, Enrichr library TISSUES Curated 2025

Set type: genes or proteins expressed in a tissue or cell type
Resource: https://tissues.jensenlab.org/Search

Genes, continued:
MEX3B, VEGFC, MYL6B, PRKAR2B, NPAS2, BMP3, FSCN3, ZNF138, MMACHC, OR52K1, GDF5, NSA2, SLC1A6, KCTD14, TMIGD1, RINT1, NDUFB4, RCC1L, SCG2, OSBPL3, BNIP1, PLEKHO2, EIF2S3, ATP6V0C, SYAP1,
ALG9, DYDC1, KHDC1, UBQLN1, KRTAP20-2, ACP6, PNPO, MYL9, RPS6KL1, PPP2R2D, OR5T2, TAF1L, CEP20, MRPS11, MFAP4, CLEC4F, NIT1, C5, IFT25, SDR39U1, MXD4, HPS3, JOSD1, RALGAPB, GPR162,
GNL1, TSACC, TMEM160, SGMS1, GNAQ, SEC16A, AKT1, SLC4A1, GSTM5, ABHD6, ATL1, XG, PRPSAP2, KRIT1, VAV3, BIRC3, XYLT2, SIX1, DSG4, FLOT2, AP3S1, TMIE, RERGL, DDX53, KCNS1,
GANAB, TEX13A, PTPRT, DCSTAMP, BAG6, NANP, SLC28A1, BTN1A1, ANGPTL6, LAMP5, METTL2A, EIF2B1, HARBI1, TRIM25, RPL3, MED20, TFAP4, CLDN12, PCSK2, KLHL27, TATDN2, FTMT, DPYS, LCE2B, PUM2,
SHE, PRRT2, PHB2, SLC22A7, GJA1, ZNF74, MSR1, TIPE1, SLC2A6, PRKRIP1, VPS11, DDX59, H2BC5, CYP1A2, SCTR, GZMH, ASPA, SLC12A9, TREM2, GRID2IP, SIX5, RBM26, F3, ARL5B, ETV3L,
RELL2, ZNF705D, CATSPERQ, CD226, PPM1D, COL17A1, PPP2R5E, NDP, FAM181A, COMMD4, P2RY12, TCP11X2, SURF4, LEPROTL1, ADI1, ARHGEF25, RNASE10, MYO1D, IL5RA, SNTB1, DHRS12, TMEM18, ARHGEF3, DGKG, CALN1,
JAML, ECD, EEIG1, IARS2, THEMIS, CLDN22, DCUN1D5, NDUFAF5, ITGBL1, RSPH4A, OR4F6, ZNF541, TRARG1, EPS15, PPP3CA, GPN3, ST3GAL1, ATG9A, GABRR1, LDLRAP1, ARHGDIB, GHITM, CCL26, IGBP1, STON2,
ENOX1, GAS1, DTX3L, CCND1, GPATCH3, PHLDB3, SLC35D3, SDHAF2, INTS13, TSPAN16, WDR36, MTERF1, EIF5B, ZNF750, ATF7IP2, SLX1B, ATP6V1B2, HIVEP2, QPCT, MCM3, DPCD, PPP1CC, AXL, RABGGTA, CD320,
SNAPC1, POPDC2, RBM22, NLGN3, CCT2, KLHL10, HDAC10, POPDC1, PPT1, FRAT1, SMC3, ITM2B, PKDCC, CNTNAP2, SYNJ2BP, ACAA1, MORN3, VPS33B, AUH, TBX5, PLEKHA5, MAN1A1, TBC1D22A, AKAP4, SREK1IP1,
EPB41L3, FGR, CCDC24, LAMC2, CNKSR2, GAL3ST1, IFFO1, RAET1E, KRT222, MRPL19, MFNG, NCLN, RAPGEF6, H6PD, ZMYM2, KCNG4, KIF3A, HS6ST2, SIRT5, HTATSF1, SCYL3, MTUS2, KIAA0586, LRRC26, LCK,
BHMT2, CKAP5, ZNF324, IFT56, CSNK1G3, FAXC, TNFRSF12A, HDGFL1, DROSHA, UVRAG, NACA2, EPRS1, DNMT3L, ZNF689, KLK8, NOL3, SEC61A1, PHYH, MFF, PDE6C, IDH1, MAPKAPK2, RTBDN, FASTK, ARHGDIA,
ZNF780A, PHOSPHO2, TAOK3, CTBP2, DPF3, GCM2, NPPC, RAD54B, FXR1, PCNA, RBM41, TPI1, RNASEH1, WASF3, ERMAP, IMPDH2, PACS2, GLYCTK, LETM1, FHL2, IKBKB, CALML4, MRPL54, TWIST1, CRHR1,
PCF11, SSBP1, NDUFAF7, TET1, MAGEA9B, CD58, CTTNBP2NL, GLB1, HOXD1, NT5M, ZNF653, APBB3, LSM10, SYCP2, KLHL42, SEC11C, DUSP7, IRX4, FBXO3, CTRC, IFRD1, POLR2B, DENND2D, HEXIM1, HSD17B7,
OGFRL1, PSMB4, RFXAP, PDE6H, CNFN, SCML4, UGT1A1, KIF19, TSC22D3, SRGN, FBXO41, NOP14, SREBF1, ARHGEF40, ATG14, SORCS3, SLC5A4, MICALL2, VTCN1, AASS, CDNF, MTHFD1, ABCA9, PTCD3, TRPC5,
TSSC4, TBC1D10B, NPHS1, GLOD4, ZNF23, MFSD2A, DNASE2B, WDR73, APOO, ABCG5, TNFRSF17, KRTAP19-6, MAVS, CLEC4A, CHORDC1, DUSP18, RGS18, REEP2, AGXT, SETD1B, TMEM70, TMEM243, IFT20, FBLN2, CDK4,
RRAGB, SHANK2, ZNF511, CRYGB, BAAT, ETV5, GJB2, GNA12, EYA2, STKLD1, VMO1, NMRK1, ADGRF4, HBQ1, SUPT7L, H2AC19, GFPT1, FOXN4, MYF5, ADGRL3, UBE4B, ITPR2, ST6GAL2, PSMD10, UBE2T,
FBXL6, RNF227, TLR8, RAP1GDS1, UBXN4, PKIB, MNMIP1, OR2G3, ACTR1B, PEX12, RORC, XRCC6, ATP6V0B, PEBP1, SMC6, KPNA4, KXD1, ARF3, VWCE, PRDM5, CXCR4, RPS6KA2, DPYSL4, FHIT, CEBPG,
ACOX3, MMP21, ABI3, CREB3L1, RAD51, SLC2A11, NRDC, DCAF4L2, ADH1C, ADGRG2, TBC1D3G, HOXC6, CSF3R, PREX1, ADAM18, USP7, TRIM63, GLT8D1, RANBP10, CES4A, POLD4, MLC1, NOL9, HAS2, OSCAR,
SPACA1, CHST1, WBP2, SNRPF, DHFR, DYRK3, SCN1B, ATG16L1, TTPAL, ACOT12, VCAN, EXD2, CFAP61, GEMIN8, EXT2, HSPB2, KRTAP4-2, COA4, ADAR, PRSS33, PROM1, GTF2F1, CCL15, RTL10, TCTN1,
LSM14B, DMRT1, HAND1, SLC12A7, MARK2, EMX1, ITPKA, ALG11, CD8B, ABCC6, HSBP1, NR6A1, VAMP1, SERPINB1, HOXB13, DYNLL2, TEKT1, MIA, MYO1H, WDR54, SUN2, TRERF1, CD1B, KLK1, GRAMD2A,
BANP, CD63, SLC39A8, FBXW7, LRRC9, SENP1, ZNF284, COMP, SPIDR, ABHD14B, DEFA1B, LIN7C, CDK5R1, DNASE2, PPP1R17, CORIN, PPM1G, HMGB1, XKR9, ATXN7L3B, TPST2, PUS1, DPP9, EYA4, CD40,
TRIM10, FST, EED, IZUMO4, MDFIC2, PLPP1, PSMB10, BTBD8, RPL22, PGR, SCO1, PDE3B, KREMEN1, IL17RC, ATP8B4, ALOX5, B4GALT5, EXOSC10, SNX18, CENPK, BLTP3A, EIF4A2, ZNF540, PTPN9, ADAM22,
KLHDC1, SPINT2, KCNQ5, USP5, TAX1BP1, TUBA1B, ZNF649, ANXA13, APOC2, FMO4, LPCAT2, NEUROD4, KIAA1549L, TCP1, CRIP2, TEDC2, GABARAPL2, FGFR1, INO80D, SLC45A3, KRI1, USP21, ZFAND6, PAIP2, DOK7,
MORN4, MLPH, NXPE2, CDK11A, HDGFL3, VASH2, PITRM1, FCHO2, APEH, NOTCH4, PCMT1, LRRC40, PFDN4, REPS2, SLC27A6, ODR4, DCLK3, PLPPR2, ZNF784, SLC49A3, MEF2A, PGAP4, ABHD17B, DCAF8L1, CATIP,
RRAGD, RAB33A, PXDN, HDAC2, CDR2, TNFRSF10C, TIMM17B, ZC3H14, HHEX, NUP54, MOGAT3, PRIM1, MTUS1, PIANP, TWNK, ADSL, IGF1, FOXK2, BCKDHA, CCDC120, SLAMF8, CYSTM1, MSRB1, ARHGAP9, MAN2C1,
ELL3, PTPN5, LRRC3B, INPP5E, COG2, OPCML, HECTD3, FZD2, M1AP, AKIP1, PIAS2, LRRIQ1, PIAS1, RASD2, FPGT, MINDY4, CTSA, STAT1, TNNT2, PPARGC1B, RNF13, PSMA2, CCDC167, ATRNL1, CFAP74,
PPM1N, ATP5PD, ZDBF2, NUP155, INTS7, EMILIN3, CNOT12, MARCHF4, NAMPT, VPS29, AMZ2, RNF44, MPHOSPH6, CAND1, KLHL40, KLRF1, N4BP2, AHSG, NYAP1, KMT2D, STATH, NEU3, SPRR3, TNFRSF1B, FAM3B,
ITGA2, BEX4, PGBD2, CYP8B1, CDPF1, EIF3I, P2RX7, NDUFS3, DPM1, TNPO3, CNOT9, CDC37, SACK1D, PSMA4, RPS7, HTR2B, ATOH7, DEPDC7, RRN3, CSMD1, PKD2L1, EZHIP, CACNA2D3, NCF1, MTOR,
S100A9, VAV1, TRH, SMYD1, ARMC12, IL1RN, EVC2, FOXR1, KPNA2, ZNF510, ZNF709, ARHGAP22, SSX5, CHML, TMEM187, UGT1A6, CARD10, SNX29, CTXN3, ABCA4, H2AC20, PDRG1, DLGAP1, TMCO4, CST2,
NKAIN3, PDLIM2, CATSPER2, DNAJC30, DCUN1D3, SMC1A, POLR1A, SPCS3, ELAVL1, NAXE, FGF12, IGFALS, SUPT4H1, ARHGAP44, PLGLB1, SPDEF, PRR14, CDC25C, ADGRB1, MXI1, WDFY3, FN1, IRF7, CHSY3, SPG21,
BAIAP2L2, ZNF845, NELFE, TM4SF20, LILRB4, DOCK10, NUP88, CCNI2, IKZF4, CALCOCO2, TTC29, SEMA4C, SMAP2, SHFL, STAP2, PIGX, NPHS2, ADAM8, PDK4, SEPHS1, SPATA32, PELP1, PLGLB2, JARID2, ASCC3,
WTAP, BPI, ATP6V0A2, CEP44, SLCO1B1, UBE2J2, ATP6AP2, DHPS, SQSTM1, CHDH, HOXB8, ZBBX, FGFBP3, MYOF, YIF1B, OR5C1, LFNG, MTMR12, OSBP2, RPL14, LOC112694756, RBP1, ANO1, IDH3B, SIX4,
MTFR1, USP14, GPAT4, ERBB3, PPIL1, PKP1, UMPS, CAMKK1, HNRNPA1L2, IP6K3, TMC6, RNF149, NPTX1, KIF18A, LAMTOR2, ZNF684, WASF2, WASL, RCAN2, TMEM135, COL2A1, DUOXA2, TRAF3IP2, DKK3, DNAJC5G,
BMS1, CD1E, APOB, SCML2, NDEL1, TRPC7, GRM7, PBX2, RPL29, GPN2, CLVS1, HERC6, NCDN, HIRIP3, MAP3K14, UBE2M, OBSCN, BORCS6, CIPC, NUP62CL, NUP205, ABHD15, FAM50B, IPO11, AFAP1L2,
CHTF18, GTPBP4, BCL6, SEPTIN2, PAX6, CYSLTR1, SYTL4, PLAU, SAMD9L, FRMD5, XRCC2, CYP2C9, DHRS4, DZIP3, CSF1, SDHC, CD36, UAP1L1, TRMT2B, OR51E2, CUEDC2, WNK1, TMPRSS4, PCBD1, YTHDF1,
PRPF38B, OR1K1, TEX46, SENP3, LRTM1, HTRA3, STAM, FITM1, BBS12, MYLK4, MS4A5, TNFRSF18, TFAM, KRT10, SPRN, SERBP1, ANXA3, TMC1, NSMAF, RCBTB1, TDG, SLC6A17, SBNO1, TBKBP1, ITIH1,
TP63, GTF2F2, SUOX, DRAM2, CDY2B, MCFD2, FBXO28, IFNA21, UIMC1, PAGR1, PMS1, HOXB2, MFAP1, SENP5, OTC, OLR1, FUCA2, SLC25A6, GPATCH8, PCGF6, SNAPC2, CWC27, PAN3, PVALB, SHBG,
SNRPB, FAM20B, RSL1D1, SERINC4, CIRBP, RFX6, HINT3, CHAC1, USP28, USHBP1, SPTLC2, UBE2K, PTPRF, GAL3ST3, UNC5C, AGMO, ZNF696, TGFBI, RPL5, NOX4, PKIG, NOD1, UBE2Q2, NCAPG, SLX1A,
LRRC27, APBB1, NEXMIF, SH2D2A, IFI27, CNPY2, ATN1, CCDC178, GATD1, GLIPR2, ITSN1, ZNF708, THOC5, ILDR1, LGI2, PIP5K1B, PLEKHA4, AASDHPPT, PABPN1L, WAPL, TEC, CAPRIN2, SPATA46, NUP214, PDSS2,
RNF130, PLEKHM2, ZNF680, TAC4, GGN, SLC25A25, FBXL7, R3HCC1, PPM1K, GLIPR1L1, INTS4, RFT1, DNAJC13, NCAPD2, MAGEB10, EPG5, GCNT1, CIAO3, RNF146, MAGEB6, ZDHHC4, EPHX2, GPR20, GCDH, CAMTA1,
LONP2, WDHD1, SCAF8, GPR139, NFYC, STARD13, DKC1, ADRB2, FUT3, NETO1, ARMCX5-GPRASP2, PRICKLE3, TMEM81, TMEM203, KASH5, NAA16, STAT6, IFI27L1, GOT1L1, APOBEC3F, MRPS9, PARP9, TUBGCP3, SAP30BP, HPN,
GALNS, RSU1, AQR, TTC21B, PANK2, PRMT7, IL12B, TSPAN8, SLC25A34, DNAJC5B, PLXNA1, TMEM165, NPSR1, ZZZ3, CTBS, RPRD1B, DACT1, EYA3, TAF10, AGTR2, VANGL2, SLC38A5, DUSP10, AJAP1, PCSK4,
GLCCI1, CGB5, PEBP4, ZNF174, CMTM8, RNF38, ARHGAP5, BZW1, DCBLD1, DKK1, TEX28, SLURP2, ALG8, SLC1A1, CYGB, TRIM47, FCAMR, ENO3, CPA4, PHF24, CLEC18B, AP1S1, DNAH9, MTRR, ZNF221,
FRS2, TMEM62, PSD4, BUD23, ZNF710, FAM241B, CCDC181, PLK3, CPT1C, LINGO1, SHC2, ARHGAP12, TADA2A, CCDC3, PSMB8, MRPS24, HAVCR2, CLPS, HMGCS1, SYNGAP1, FSD2, DNA2, MAK16, KCNE2, CERS4,
CORO7-PAM16, CHRNA5, LARP1B, NNT, POLD3, LCAT, CLEC2D, MS4A15, RXFP4, COPS8, SCGN, PLEKHF1, GART, KRT80, QARS1, FXYD2, TIMP2, USP34, SOX4, RNASE7, LBP, CCND3, AHNAK2, MORF4L1, PLA2G7,
CA13, SORBS3, XBP1, ANGPTL7, PRKD2, DRC9, CHKB, SERTAD1, P3H3, TRPV2, CACNA1A, SLC45A2, NHLRC3, POMT2, EVA1C, MTURN, DRP2, CRHBP, MCAT, IRGQ, RNF181, MGAT4B, NFIA, AKR1A1, DSG3,
LDLRAD3, EXOC3L4, CIDEB, PRSS36, CDCA4, TAF1D, PDHA2, CALHM6, MCU, THY1, ALX1, HOMER3, NOG, TTLL11, LPO, CALR, NCOR2, CYP2U1, GRSF1, ZNF267, LOXL1, H3C7, ATP5MGL, XPR1, ANHX,
ASB7, ZC3H12C, SSH3, MAPK3, ATM, GPR75, HDGF, IL27RA, MRAS, PITHD1, PICK1, FAM13B, TRIB1, NDFIP1, OR4K1, ERVFRD-1, SF3B3, GRK5, RNF213, FERMT3, MEPE, LRSAM1, ARHGAP35, NIPSNAP3B, IDI2,
BTBD3, KANK2, MAD2L1BP, TMEM263, IFNL3, DPYSL3, RAVER1, GRIA1, TOM1L1, GARIN2, SCGB1A1, EBF4, APTX, ALDH3A1, LYRM1, ANKDD1A, KRTAP22-2, FYRD1, MRRF, HERC3, RAPGEF2, DDI2, GPM6A, ANKRD13D, PRTN3,
UBIAD1, MCTP2, PNRC1, NDUFC2, ZDHHC1, RAB6B, XKR8, GPATCH2L, PFKM, TICRR, PURA, HCST, PDCD2, SNN, SCG3, MUC19, HLA-C, HHIP, YIPF3, RPS27L, CLYBL, AHCTF1, NAT14, GLE1, KCNK7,
UBE3D, LILRA2, CLDN17, IRAG1, FKBP11, SERPINB2, FLT1, SEMA3G, KCNU1, UBXN2A, ACSBG1, PDE3A, ZNF783, ZNF808, OGFR, FAM170B, HHIPL2, CYRIB, CASP9, AFTPH, BGN, RPS5, DNAI4, BEST1, SLC2A10,
DDX10, NECTIN3, BLMH, ADPRS, MT1F, EIF2B2, OSBP, GSTA1, ZNF532, DCDC2, ITGB3BP, HCN2, RAI14, ZNF674, TRIM62, ESX1, EMC8, PUS10, GNB3, PLPP4, KRT14, PPP2R3B, RHBDD2, ADARB1, COPS4,
BCDIN3D, SUV39H1, TLCD5, KRTAP27-1, RPS16, SLC6A7, NID2, ZNHIT2, ZXDC, DYRK1A, CCDC137, RRAGA, MRPL17, IFNGR1, ENTPD4, GK3, CRELD1, DSTYK, KCNJ16, NUPR1, ZBTB1, FASLG, GZMA, ZNF513, S1PR1,
ZNF233, PAX8, DAZ3, NINL, LAGE3, HRC, FGF11, FBLN7, MPST, RANGAP1, APOD, GNG4, SMCHD1, CMPK1, DNAH7, KANSL1, GPR25, SLC25A46, PRKCD, CPT1B, IL31, STK16, HCFC1R1, BIN3, SUCO,
MTERF3, CLOCK, RPS4Y1, MITF, HLA-G, GTF2H4, DDX19B, RBM23, MED13L, AQP9, GRK7, DBF4, DENND2C, RSL24D1, SIGLECL1, MUC16, PSMB9, ATPSCKMT, PLXDC1, DHH, APOBEC3H, SEPTIN7, KMT2E, SNX13, TIMM44,
ZNF665, LCNL1, C1GALT1C1, MTPAP, SORD, ZNF346, TBC1D12, PPIP5K1, ZNF354B, EIF3H, DNAI7, CNGB1, GPX7, ABCB9, ABCG8, BTRC, VAT1L, SLC36A2, ZNF296, LGALS3, LZTS2, GMDS, ATP5IF1, LRRC17, TRIM11,
TMEM132C, KRTDAP, DAB2, SRSF11, CEL, CYP4Z1, FAM20A, HOXA11, ACVR2B, EIF3D, KLC3, APOOL, CLIC4, COPS5, CST7, TNRC6C, CDC25B, LAMA5, MOSPD3, RUSC1, TCN2, ATP1B4, CNN1, IL12RB1, BBS9,
HIGD1B, DENR, RMI2, SPAST, SPEG, ADGRG5, TMEM86A, D2HGDH, TMEM140, TRIM55, PROCA1, USP40, CLDN11, ZNF248, SLFN5, KLK11, ACSS1, CPEB4, ZNF19, NPFF, PRLH, ABCA6, RANBP6, HBE1, CATSPERE,
HNRNPM, RPL34, ZNF112, OR2A7, DRC4, SPRYD4, CUZD1, RGCC, PRSS16, NPY5R, SLC25A53, FOXJ1, UTP11, CEACAM1, CEP57, HOXC13, FGD3, GINS3, GFPT2, NRDE2, ING1, SPANXB1, ARHGAP10, CYFIP2, TMEM208,
ATP1A4, DLGAP2, ISG15, AGAP9, TMEM44, PCDHGA7, SEMA6B, KIF3B, ARPP21, GOSR1, ZNF497, AKAP8L, LRRC69, FLNA, TOMM20, TLCD1, SLC38A6, SCCPDH, FBN3, PTK7, ZNF529, TRMT44, METTL13, YTHDC2, STEAP4,
GGA1, ZC2HC1C, ZBTB14, DBH, ENC1, SLFN13, HBG1, BMAL1, PLEKHG4, PTPRCAP, TRMT5, GMPS, BLOC1S5, SLC36A1, HAPLN3, SPMAP2, RASSF2, TEKT3, TLL1, NECTIN2, DEFB1, EMILIN1, YPEL5, SPEF2, BCS1L,
MRPL24, SERPINA2, LOC102724023, PRAG1, PSG4, SLC49A4, WDR7, ELK4, COPS9, GSTM2, TRIP10, MAN2B1, GOLGA6A, LLGL1, TM6SF1, DNAL4, CCN5, ERGIC3, CFAP119, IPCEF1, TLE2, ZNF654, ALDH3A2, IFNAR1, VILL,
RSPO1, ARIH2, SLIRP, SH3D19, RXFP3, PNLIPRP1, DERA, PYROXD1, RPLP1, TXNL4B, CLU, PCYT1A, HIC1, GNAO1, STPG4, ZNF813, MYH11, ABCA5, OSR2, KRTAP4-1, CENPV, RGS8, FMR1NB, MED28, HLA-F,
EDIL3, GLYR1, SNAP25, SERTAD4, NR2C2AP, AP2A2, SUPT6H, PPM1F, AKR1B1, SYT5, CPLX1, RBBP4, DNAJC17, EPN3, RFX4, SLC26A4, REV3L, EME1, TENT5C, SRPK2, LOC100996750, NQO1, POLR2D, CCDC184, THAP8,
SH3BP5, SAR1A, PRR19, RBKS, VAX1, CD68, PLP2, UGP2, KIAA0753, GRM4, NDUFA13, TBATA, TIGD6, ATAD2, RPS13, ETFBKMT, EAPP, B3GNT5, CEMP1, PDCD2L, RBBP6, APOC3, GRAP2, SPTBN4, TNRC18,
ARR3, LCOR, ZBTB35, DENND1B, KRTAP4-9, RMND1, PRRT3, OR5H14, MCM6, KCNV1, SPTSSB, SRC, SNX33, MIEN1, SPX, EIF2AK1, TMEM14B, CCDC88B, GUCD1, TMEM45A, STEAP1B, MBNL2, GNG10, NLRP1, CTSF,
IL23R, DCP1B, BLTP1, ZNF564, PAIP1, HGFAC, NMU, HSD17B12, ENPP3, CCDC85A, MAPK11, NLRC3, ADGRG6, TMBIM1, ANXA1, KDM2A, ISOC2, THRSP, PKP3, RPS14, KCNJ5, ZNF32, TMEM204, BBS2, NUTF2,
REEP4, BTBD10, TENT5A, ZPLD1, SCLY, SHISA3, GPR83, LRRC75A, AOC3, ZNF585B, PHOSPHO1, SPATA7, SMIM29, AFF4, KMT5A, ZNF256, NT5DC2, BRD1, MSANTD4, PLXNB2, KERA, TMEM120B, HROB, SCN9A, GARIN1B,
RALGDS, LMNA, LRRC10, BFSP2, ATP6V1B1, ARSI, SPATA17, CCDC61, SANBR, NPAS3, TM4SF18, NKX2-1, GLIS2, GPD1L, C3AR1, FAM217B, ZFP64, RASIP1, MUC17, LYPLAL1, PADI3, KAT7, SIGLEC1, SLC30A9, SH2B1,
NOC4L, PWWP3A, CIART, EHD1, RRM1, ALOXE3, PMS2, HIVEP3, DCTN6, PLAAT5, ARHGEF11, FCGR1A, LDB2, RLN2, MRPS34, TRPC4AP, SIGLEC7, CALCR, TMEM35A, CCDC13, PPA1, EPX, RNF103-CHMP3, KRTAP10-2, AOAH,
RRH, DCAF10, FGFRL1, FAM174B, CTTNBP2, PM20D1, APOL6, THOC2, SRFBP1, HEBP2, LYZ, HMBOX1, BMX, CYSLTR2, GPR108, IL20RA, ZNF552, CYP4V2, SCN3B, CWF19L2, ELOVL5, IL34, RNPC3, MEI1, RINL,
ZNF22, LILRA4, HOXD8, SLC25A13, LSMEM1, HTR3A, SMIM22, ARHGEF18, SEPTIN3, COG3, ALPL, ZSCAN9, HOXB6, SULT1B1, IFNLR1, PTK6, ALDH1L1, NALF1, C1S, ZNF609, ZDHHC18, MARCKSL1, LIN28A, FDXR, CD180,
METTL5, ACVR1, NAPSA, GPX4, YIF1A, TNFSF15, MLYCD, PHLDA1, ZBP1, SHPRH, MFSD2B, RNF135, CCDC92, ZNF75A, CBLN1, PPP2R5A, ERLN, VPS35L, METTL14, GLRX5, ALOX15B, NUP58, CDC42SE2, IFNG, SPOCK1,
SIGLEC15, H1-8, HTRA2, NFKB1, KCTD18, SPTY2D1, OR2Z1, SEC14L4, SYMPK, HSF2, C4BPA, CCDC182, XPNPEP3, AP5M1, ABCC2, FUOM, DUSP21, IFNA4, TMTC4, CHST4, TNIP2, RPL13A, INSL6, VDAC1, TGIF2-RAB5IF,
RNF128, ADD3, MORC3, CAPZA1, SLC22A13, IL17F, JAM2, MTHFD2, DEPP1, WASHC4, TTC4, PBX4, UGT2B10, MAML2, PRADC1, FAM81B, CLDN5, TREML4, VKORC1, PMM2, SH3RF2, LYZL2, NFS1, SLC39A6, SLC25A26,
TMEM8B, NR1H2, ZSCAN21, CEP290, GCLC, KLK10, CEACAM20, SEZ6L2, TMPRSS9, ZNF239, TRAPPC6B, KANK1, GSDMB, FKBP5, GARRE1, CTCF, TARM1, RGL3, ANXA2, PCDH10, ZNF232, PPP1CA, SLC50A1, KLC4, PCDHGB5,
HIVEP1, COX5A, NFKBIL1, ITGA7, KCNK17, MICAL3, RIMS1, DOC2A, BAD, CCDC14, ECHS1, FAM3D, FCER1G, PRKX, HSF2BP, DDX18, ZNF555, SRD5A1, TSR2, TMIGD2, MUC21, ZNF782, B3GNT3, SLC9A2, SNX17,
CYP4A11, PFAS, ARF4, ZFP37, CNTD1, SPINK1, COG1, TGFB1, PLEKHN1, KRT7, FANCB, OLFML2A, IFNW1, ZNF215, MTRF1L, SPEM1, MZT2B, TLE4, MRPL43, LRFN2, UNC5A, PDZK1, NUTM1, NOVA1, SCML1,
OTOS, LYPD1, IL2, MGRN1, ACE, CFAP206, SLC6A16, LRRC2, ZMAT4, SMIM15, RAB26, SV2C, LRRN4CL, LDHAL6B, JCHAIN, GRK6, GIMAP8, RSBN1L, CCDC77, LMNB1, MTHFR, EIF2AK3, MEPCE, KLHL29, GPRC5D,
PALMD, DCUN1D1, RASA3, KRTAP2-2, KDM3B, UCP1, GKN1, BFSP1, CCDC116, MIURF, HNRNPH2, ZNF140, DIPK1C, MAPRE1, JCAD, XPNPEP2, WDPCP, PCCB, BPIFA2, OGN, VSIG1, PDZRN3, TMEM100, LAYN, ZNF415,
GOLGA8A, RIMKLB, HSD17B1, CYP2A7, EIF5A2, MYO7A, TELO2, TMEM63A, CPSF4, CANX, PLVAP, CATSPERZ, REM1, CLDN3, UNC5B, PSMC6, ZNF687, COL24A1, PCNT, SLC67A2, ZFAND1, OSTC, IGFBP3, THG1L, LTBR,
RAD51B, PRB4, SMIM7, PTRH1, LRRC59, CDK5, CCDC117, GIPR, AMHR2, OCIAD2, TCOF1, PPDPF, DNAJB7, UBXN11, SFXN2, PNPLA3, PIGH, RNF168, NEK2, BEX2, PELO, SIGLEC12, PCDHA13, ANKRD13C, ZBTB12,
GRID2, PHRF1, PLA2R1, REPS1, PXT1, SLC35B4, CMTR2, H2BC26, ZNF551, PALM2AKAP2, ABCC5, MYDGF, HYAL4, STARD3, NAIP, HIF1A, NME5, METTL18, ASB6, TMEM185A, TMED3, ZNF440, ZFP14, ZNF595, TCEANC2,
OR2L3, SCGB2A1, SUGP1, CHST5, SULT1E1, CLDND1, ELOA, ZER1, FURIN, TMEM248, GUK1, MRPL23, IL1R1, KDM1A, ZNF667, SH3YL1, KLHL23, IGSF8, BLCAP, ACSS2, ADAD2, WASHC3, ALDH9A1, B3GALT5, NRP1,
FANCM, RIBC2, CYTH2, CPNE9, IRGC, RCCD1, TRIP12, DPH6, JAZF1, ZNF792, FAT3, EHD2, GTF3C4, SDHAF1, NR5A1, SPG7, ARHGEF15, FKBP10, NUP210L, FADS6, GABARAPL1, PCDHB16, PHKG2, APBB2, TCF7L1,
TNNT3, TMED2, TIMP1, ELF5, ACAD10, APIP, ATMIN, RNF207, PCSK1, CLCC1, PDLIM7, VEPH1, GRWD1, MOCS3, ZNF133, MVK, GYS1, EVPLL, TIMP3, FOXL2, PGLYRP2, HNRNPK, TAPBPL, ZMAT2, TBC1D2,
FAM187B, PGRMC2, LGALS14, UGT1A9, PRSS27, BRK1, GPR160, SFRP2, RETREG1, HRAS, CLRN3, SOX11, PCDHA12, THOP1, BEND2, IRF1, AKAP10, TMC5, GTPBP1, THAP7, DLK1, IWS1, PRICKLE4, CABS1, GNA15,
NAB1, GARIN4, MYL3, SLC35F6, DHRS13, AZIN1, PVR, FOXD4L1, SF3B1, STOX1, CCR3, PCNP, MMP13, LRRN4, TIGD7, PROSER3, DTWD2, SLC5A2, GAS2L1, TLR9, PARD6G, OSCP1, GLI3, RBM15B, CNNM2,
AREG, PPP1R1C, VSIG2, CNPPD1, FGB, OR8D2, FGF13, IL38, WRAP73, ZRSR2, ZNF714, TRPV4, RPP38, ABCG4, C1QTNF1, ACAD8, RBMY1F, GZMB, PDP2, SUSD4, RUMY1, RASA4, ANXA7, ALDH1B1, IL15RA,
SLC25A29, KRTAP5-3, OPN3, THSD4, PVRIG, HINT1, RARS2, KANSL3, ZNF428, HCAR1, FLG, HOXC11, ACTL7B, TDRD9, FAM111A, AMY2B, ABCC11, RIPK2, PELI1, BLVRA, HSPA1A, RPS21, CNOT11, MLIP, FMO3,
RPL36AL, PLIN3, ENTREP1, PPP1R37, PYGB, SART1, CSPG5, LRP10, NUB1, DLX4, HMGXB3, KCTD5, GPANK1, ZNF395, ATG4D, AVPR1A, SNRNP25, KRTAP13-2, LYPD2, GNB4, CFAP100, MPPE1, ATF6B, P2RX4, PDE4A,
LPGAT1, GPR183, NENF, DHRS1, CD5L, NICN1, TPD52, CHUK, CDA, COX7A2L, EEA1, ADARB2, FASTKD1, SMARCD3, ITGA9, CHD1, LIPF, NR1D2, SLC12A6, SLC9B1, SIRAL1, GNMT, CAPNS1, FBP1, CD164,
CAPN11, GABRG1, EMC1, ATAT1, CEBPE, TMEM179, CXCL9, MAP2K2, GALNT12, GSG1L, TRIM66, NEDD4, ENOPH1, AQP11, IRX2, ZNRD2, DGKE, YTHDF2, MTFR2, NAP1L4, MMRN1, ADH5, GMFB, TMED5, TCAF1,
ZIM3, TMEM52, THOC7, UBE2E3, MID1IP1, FBXW2, PEDS1, KRT19, ACER3, FMO1, PLPP3, FMN1, PABPC4, PPP6R2, GNAS, ZKSCAN2, NCAPD3, SDSL, SLC19A1, ANKS1B, NEFH, TBC1D26, ZDHHC15, ITGA4, MBTPS1,
PLCB3, WDR12, OGFOD3, TAF1A, NOS1AP, NRXN3, ACYP1, MNT, IL11RA, NBPF1, MARVELD3, PRMT8, RAG1, RASL10A, SPATA21, CHRNA4, NDUFA3, YBX2, POLR2C, EGR3, UBXN8, YY2, NNAT, PILRA, GALNT15,
CEP89, CEACAM5, MADCAM1, CLCA2, FAT4, BTNL8, GSTCD, RIOK1, CYP51A1, NEUROG1, SAP25, DCANP1, OR51I2, TNPO1, CFAP69, SPRR2A, SCARF1, OXTR, PANK4, BIVM, GNGT1, ELSPBP1, NUCKS1, CCDC39, CHST6,
LSP1, PAFAH1B1, KRTAP4-4, CCAR1, ADORA1, VPS36, GCNT3, SLC25A30, ST14, UCHL1, KLF11, RBM5, B3GALNT1, LRRC57, ADAM30, TERF2IP, CPEB1, THNSL1, ADAMTS7, ACSM2B, ZNF502, KLF1, SEM1, PMAIP1, MRPL41,
WDR48, IQCF2, ERCC5, PPP6R3, PEX6, WDR82, DND1, GPRASP2, FBXO31, MED9, RNF208, LTA4H, CCDC32, XRRA1, SERPINB10, EML1, TBC1D21, MMD, CD2AP, TOR4A, MS4A7, PIGO, GALNT9, PTPRN, DARS2,
SEC24A, ARHGAP6, CINP, GATAD1, ADAMTS5, TTC5, RPS24, SLITRK5, ASCC1, TPP2, CBARP, RPS27, CEP97, QTRT2, IDI1, ST13, USPL1, NR2C2, STK36, RELCH, OR2W3, XPNPEP1, KATNB1, IL33, DISP1,
ZNF488, HID1, SAMD11, UNC45B, PTGR3, OARD1, ZNF507, STYXL1, TRIM48, FLT4, BUD31, DCT, CDH13, OGT, SLX9, HORMAD1, ANXA2R, FRMD4A, HLA-DRA, MBD5, CELF3, RBM6, EFR3A, PCDHGA10, PLCL2,
PPP3R2, UNC13D, ZNF317, DST, RNF10, CDC42EP2, TGIF2LX, PID1, CFDP1, GPR88, SCGB2A2, CLTC, ZNF615, ADAM2, ERH, CTPS2, DNAJC7, CEACAM6, NCMAP, ZNF266, SOFU1, UPK3B, PDGFRB, ZNF418, LPIN1,
EFR3B, MORC4, NYX, TAGLN, TRIM3, RNF40, COLEC12, CCR5, NDUFB6, PRDX5, ECHDC2, CA8, CLDN4, MAT1A, NEK1, IGSF9, PNMA5, SIMC1, IL4R, DISP3, RAB30, CARHSP1, ZNF445, PMEPA1, ATAD3B,
TBC1D10A, DNAJC11, PRSS57, PABPC1, NEUROG2, ARF1, LACTB2, NTF3, ATRAID, GALNT6, WFDC6, SLC25A17, TNNI3, RGPD6, H2AC7, MRFAP1L1, LPCAT3, CAMKMT, SPAM1, USP9X, CRB1, DPH2, ATP5F1D, KRTAP20-3, PSAPL1,
ARHGEF26, SAYSD1, PHETA2, FRMPD2, CCDC22, ZGLP1, ZFP36, FOXA2, UBE3C, SFTPB, RAPGEF3, SREK1, FERMT2, PTK2, IFT74, AGR2, GRB10, RABEPK, DCLRE1A, SAMD4A, MDGA2, FYB1, NRG1, RBM34, MCPH1,
GNG11, GUF1, S100A5, ST8SIA5, RRP15, ABCE1, VNN1, CHRND, LDHA, TLR5, IL22, TMIGD3, CMC2, EXOC6B, UCHL3, MID2, MAPKBP1, SPRR2B, BAIAP3, SLC5A9, SLC44A2, B3GNT9, WBP2NL, MRPL38, NAGK,
GTF2IRD2B, VASN, POLR2G, ZNF679, ALKBH5, ZCCHC4, G3BP1, IRAK1, OLFML1, RBFOX2, OSGEP, PRKAB1, LAMA1, RPL32, LRRC43, CHD8, MCCC2, PARP12, SPG11, PIGK, NAXD, PAQR5, CNOT6, SHOX2, SPDYE3,
MRPL20, GSDMA, SH3GLB1, INTS11, TBCB, NPC1, LOC124905743, FOXN1, HOXC8, RPL12, AP5Z1, INSYN2A, ZNF804A, HS3ST4, AP1G2, ARHGEF17, SFPQ, TCHHL1, TRIM58, C4B, S100A3, SPACA7, ZNF480, SERINC2, SLC6A9
